# xanthine transmembrane transporter activity

Organism: Aspergillus nidulans FGSC A4
Source: Gene Ontology annotations
Aspect: molecular function
Evidence codes: IBA biological aspect of ancestor; IDA direct assay; IMP mutant phenotype

Enables the transfer of xanthine from one side of a membrane to the other. Xanthine (2,6-dihydroxypurine) is a purine formed in the metabolic breakdown of guanine, but is not present in nucleic acids.

Genes annotated directly (2):
- uapA: enables, IDA PMID:16096268; IDA PMID:16923727; IMP PMID:20188741; IMP PMID:21722649; 1 more
- uapC: enables, IBA

Identifier: GO:0042907
Parent terms: is a purine nucleobase transmembrane transporter activity
